Gene set: sk1
Species: Homo sapiens
Database: Harmonizome dataset GeneRIF Biological Term Annotations
Set type: biological term
Association: gene-biological term associations from literature-supported statements describing functions of genes
Measurement: association by literature curation

Genes (18):
ANGPT1, CIB1, CTSB, EEF1A1, EPAS1, HIF1A, KCNN1, KCNN2, KCNN3, PAPSS1, PPP2CA, PPP2R5A, S1PR4, SPHK1, SPHK2, SPHKAP, TNF, UGCG
